GO term: base-excision repair, gap-filling
Species: Homo sapiens
Database: Gene Ontology annotations
Description: Repair of the damaged strand by the combined action of an apurinic endouclease that degrades a few bases on the damaged strand and a polymerase that synthesizes a 'patch' in the 5' to 3' direction, using the undamaged strand as a template.
Identifier: GO:0006287
Parent terms: is a DNA metabolic process; part of base-excision repair
Aspect: biological process
Evidence codes: IBA biological aspect of ancestor; IDA direct assay; TAS traceable author statement

Genes annotated directly (4):
- POLD1 (DNA polymerase delta 1, catalytic subunit): involved in, IDA PMID:10559260; IDA PMID:10559261; IBA
- POLE (DNA polymerase epsilon, catalytic subunit): involved in, IDA PMID:10559260; IBA
- POLG (DNA polymerase gamma, catalytic subunit): acts upstream of or within, IDA PMID:15177179
- POLL (DNA polymerase lambda): involved in, IDA PMID:19806195

Genes annotated directly: involved in, TAS (9):
ADPRS, APEX1, FEN1, LIG1, LIG3, NEIL1, PARG, PNKP, POLB
